Organism: Homo sapiens
Source: Enrichr library Virus-Host PPI P-HIPSTer 2020
Set type: human proteins that interact, or are predicted to interact, with a virus or viral protein
Resource: http://phipster.org/

Genes (20):
YWHAB STAT1 SRC YWHAE YWHAZ YWHAQ CSNK2A1 CTNNB1 EP300 YWHAH TRIB3 ATM SFN STAT3 FN1 BRCA1 YWHAG GRB2 F10 BAG3

Gene list: Ross River virus C protein
